GO term: RNA polymerase core enzyme binding
Species: Arabidopsis thaliana
Database: Gene Ontology annotations
Description: Binding to an RNA polymerase core enzyme, containing a specific subunit composition defined as the core enzyme.
Identifier: GO:0043175
Parent terms: is a RNA polymerase binding
Child terms with annotated genes: RNA polymerase II complex binding (19); RNA polymerase III core binding (1); bacterial-type RNA polymerase core enzyme binding (1)
Aspect: molecular function
Evidence codes: IEA electronic annotation

Genes annotated directly (1):
- AT5G26760 (RNA polymerase II subunit B1 CTD phosphatase RPAP2-like protein): enables, IEA

Further genes annotated to more specific terms (21):
AT1G66500, AT2G36480, AT3G61800, AT4G20330, AT4G21010, AT4G35540, AT5G08565, AT5G13240, AT5G43620, AT5G46030, AT5G65180, ELF7, ELF8, EMB3114, NERD, PCFS4, PHP, RAP74, SPT42, VIP4, VIP5
